GO term: regulation of protein transport
Species: Drosophila melanogaster
Database: Gene Ontology annotations
Description: Any process that modulates the frequency, rate or extent of the directed movement of a protein into, out of or within a cell, or between cells, by means of some agent such as a transporter or pore.
Identifier: GO:0051223
Parent terms: is a regulation of transport; is a regulation of establishment of protein localization
Regulates: regulates protein transport
Child terms with annotated genes: regulation of intracellular protein transport (21); regulation of Golgi to plasma membrane protein transport (5); regulation of protein secretion (27); positive regulation of protein transport (32); negative regulation of protein transport (13); regulation of retrograde protein transport, ER to cytosol (2); regulation of ubiquitin-dependent endocytosis (1)
Aspect: biological process
Evidence codes: IEA electronic annotation; ISS sequence or structural similarity

Genes annotated directly (2):
- Gapvd1 (GTPase activating protein and VPS9 domains 1): involved in, ISS
- Snx3 (Sorting nexin 3): involved in, IEA

Further genes annotated to more specific terms (55):
Abl, AdipoR, Akh, Apc, Apt1, Bdbt, CG13409, CG32069, CG6567, Crag, crb, dor, Edem1, Erk7, Fam92, GABA-B-R2, Hip14, Hrs, JhI-21, Klp61F, Klp64D, mbo, Mgtor, mir-8, mop,
Nup154, Nup214, p53, PICK1, Rab1, Rab11, Rab23, RanBPM, rdx, rempA, rho, rho-5, ru, S, S6kII, sdt, sel, sgg, sona, SrpRalpha, Svip, tamo, teq, tim, tsr,
Ttd14, unc-104, Vps35, wls, wts
